Organism: Homo sapiens
Source: miEAA, miRPathDB Reactome mature

microRNAs (6):
hsa-miR-1287-5p, hsa-miR-212-3p, hsa-miR-493-3p, hsa-miR-584-5p, hsa-miR-6816-3p, hsa-miR-8080

microRNA set: Activation of G protein gated Potassium channels
